Organism: Xenopus laevis
Source: Alliance of Genome Resources disease annotations
Evidence codes: IEA electronic annotation

Associated genes (2):
- egfr.S (epidermal growth factor receptor S homeolog): implicated via orthology, IEA based on EGFR (Hsa)
- egfr.L (epidermal growth factor receptor L homeolog): implicated via orthology, IEA based on EGFR (Hsa)

Disease: neonatal nephrocutaneous inflammatory syndrome
An autoinflammatory disease characterized by intrauterine growth retardation and premature birth, fragile infection-prone skin, and nephromegaly with tubular dysfunction that has material basis in mutation in homozygous or compound heterozygous mutation in the EGFR gene on chromosome 7p11.
Identifier: DOID:0061191
Synonyms: neonatal inflammatory skin and bowel disease 2; NISBD2; NNCIS
Parent terms: is a autosomal recessive disease; is a autoinflammatory disease; is a myocarditis; is a Neonatal Inflammatory Skin and Bowel Disease
